# response to epidermal growth factor

Organism: Macaca mulatta
Source: Gene Ontology annotations
Aspect: biological process
Evidence codes: IEA electronic annotation

Any process that results in a change in state or activity of a cell or an organism (in terms of movement, secretion, enzyme production, gene expression, etc.) as a result of an epidermal growth factor stimulus.

Genes annotated directly (3):
- TPR (translocated promoter region, nuclear basket protein): involved in, IEA
- MAPK1 (mitogen-activated protein kinase 1): involved in, IEA
- MAPK3 (mitogen-activated protein kinase 3): involved in, IEA

Further genes annotated to more specific terms (27):
PDE8A, SNAI2, ERBB2, BLOC1S6, PTPN11, FOXC1, SYAP1, PLCG1, GAREM1, IQGAP1, AKT1, ZPR1, PDPK1, ZFP36, ZFP36L2, DUSP22, ZFP36L1, PTPN12, MARS1, VIL1, EGFR, SOX9, DUSP3, INPP5K, MED1,
KNSTRN, BAG4

Identifier: GO:0070849
Synonyms: response to EGF stimulus; response to epidermal growth factor stimulus
Parent terms: is a response to growth factor
Child terms with annotated genes: cellular response to epidermal growth factor stimulus (27)
